Organism: Homo sapiens
Source: Gene Ontology annotations
Aspect: cellular component
Evidence codes: IEA electronic annotation

Genes annotated directly (2):
- CTNNBIP1 (catenin beta interacting protein 1): part of, IEA
- CTNNB1 (catenin beta 1): part of, IEA

GO term: beta-catenin-ICAT complex
Transcription factor complex that inhibits binding of Tcf to beta-catenin while preserving interaction of catenin with cadherin thus inhibiting transcription mediated by beta-catenin-Tcf complex.
Identifier: GO:1990711
Synonyms: CTNNB1-CTNNBIP1 complex
Parent terms: is a RNA polymerase II transcription repressor complex
